GO term: poly-N-acetyllactosamine biosynthetic process
Species: Bos taurus
Database: Gene Ontology annotations
Description: The chemical reactions and pathways resulting in the formation of poly-N-acetyllactosamine, a carbohydrate composed of N-acetyllactosamine repeats (Gal-beta-1,4-GlcNAc-beta-1,3)n.
Identifier: GO:0030311
Synonyms: poly-N-acetyllactosamine anabolism; poly-N-acetyllactosamine biosynthesis; poly-N-acetyllactosamine formation; poly-N-acetyllactosamine synthesis
Parent terms: is a aminoglycan biosynthetic process; is a poly-N-acetyllactosamine metabolic process
Aspect: biological process
Evidence codes: IBA biological aspect of ancestor; IEA electronic annotation; ISS sequence or structural similarity

Genes annotated directly (3):
- B3GNT9 (UDP-GlcNAc:betaGal beta-1,3-N-acetylglucosaminyltransferase 9): involved in, IBA
- B3GNT6 (UDP-GlcNAc:betaGal beta-1,3-N-acetylglucosaminyltransferase 6): involved in, IBA
- B3GNT4 (UDP-GlcNAc:betaGal beta-1,3-N-acetylglucosaminyltransferase 4): involved in, IBA; IEA

Shown not to apply (1):
- B4GAT1 (beta-1,4-glucuronyltransferase 1): involved in, ISS
